GO term: immune response to tumor cell
Species: Rattus norvegicus
Database: Gene Ontology annotations
Description: An immune system process that functions in the response of an organism to a tumor cell.
Identifier: GO:0002418
Parent terms: is a response to tumor cell; is a immune response
Child terms with annotated genes: natural killer cell mediated immune response to tumor cell (1); T cell mediated immune response to tumor cell (1)
Aspect: biological process
Evidence codes: IEA electronic annotation; ISO sequence orthology; ISS sequence or structural similarity

Genes annotated directly (3):
- Adam15 (ADAM metallopeptidase domain 15): involved in, IEA; ISO
- Prf1 (perforin 1): involved in, ISS; ISO
- Mill1 (MHC I like leukocyte 1): involved in, ISO

Further genes annotated to more specific terms (2):
RT1-CE16, Nkg7
